Set: tnni3
Species: Homo sapiens
Database: Harmonizome dataset GeneRIF Biological Term Annotations
Description: troponin I type 3 (cardiac). Troponin I (TnI), along with troponin T (TnT) and troponin C (TnC), is one of 3 subunits that form the troponin complex of the thin filaments of striated muscle. TnI is the inhibitory subunit; blocking actin-myosin interactions and thereby mediating striated muscle relaxation. The TnI subfamily contains three genes: TnI-skeletal-fast-twitch, TnI-skeletal-slow-twitch, and TnI-cardiac. This gene encodes the TnI-cardiac protein and is exclusively expressed in cardiac muscle tissues. Mutations in this gene cause familial hypertrophic cardiomyopathy type 7 (CMH7) and familial restrictive cardiomyopathy (RCM). [provided by RefSeq, Jul 2008] (NCBI Entrez Gene Database, 7137)
Set type: biological term
Association: gene-biological term associations from literature-supported statements describing functions of genes
Measurement: association by literature curation

Genes (8):
- MYBPC3 (myosin binding protein C3)
- ACTC1 (actin alpha cardiac muscle 1)
- TNNI3 (troponin I3, cardiac type)
- TPM1 (tropomyosin 1)
- TNNI3K (TNNI3 interacting kinase)
- RCAN3 (regulator of calcineurin 3)
- MYH7 (myosin heavy chain 7)
- TNNT2 (troponin T2, cardiac type)
